GO term: response to nicotine
Species: Rattus norvegicus
Database: Gene Ontology annotations
Description: Any process that results in a change in state or activity of a cell or an organism (in terms of movement, secretion, enzyme production, gene expression, etc.) as a result of a nicotine stimulus.
Identifier: GO:0035094
Parent terms: is a response to chemical
Child terms with annotated genes: behavioral response to nicotine (14); cellular response to nicotine (15)
Aspect: biological process
Evidence codes: IBA biological aspect of ancestor; IDA direct assay; IEA electronic annotation; IEP expression pattern; IGI genetic interaction; IMP mutant phenotype; ISO sequence orthology

Genes annotated directly (71):
- Abat (4-aminobutyrate aminotransferase): involved in, IMP PMID:10025686
- Ache (acetylcholinesterase): involved in, IEP PMID:20309727
- Agtr1b (angiotensin II receptor, type 1b): involved in, IEP PMID:22728133
- Aldh2 (aldehyde dehydrogenase 2 family member): involved in, IEP PMID:12359213
- Aldoa (aldolase, fructose-bisphosphate A): involved in, IEP PMID:16622831
- Ar (androgen receptor): involved in, IEP PMID:27602328
- Atp1a2 (ATPase Na+/K+ transporting subunit alpha 2): involved in, IDA PMID:22442718
- Avp (arginine vasopressin): involved in, IEP PMID:18337407
- Bag1 (BAG cochaperone 1): involved in, IEP PMID:15785859
- Bcl2 (BCL2, apoptosis regulator): involved in, IEP PMID:15332118; ISO
- Casp12 (caspase 12): involved in, IEP PMID:18477628
- Casp3 (caspase 3): involved in, IEP PMID:18477628
- Chrna3 (cholinergic receptor nicotinic alpha 3 subunit): involved in, IEP PMID:17105949; IBA
- Chrna4 (cholinergic receptor nicotinic alpha 4 subunit): acts upstream of or within, ISO | involved in, IBA; ISO
- Chrna5 (cholinergic receptor nicotinic alpha 5 subunit): acts upstream of or within, ISO | involved in, IBA; IEA
- Chrna7 (cholinergic receptor nicotinic alpha 7 subunit): acts upstream of or within, ISO | involved in, IGI with Mapk1 (occurs in hippocampal formation) PMID:11404397; IDA PMID:15801858; IEA; ISO
- Chrnb2 (cholinergic receptor nicotinic beta 2 subunit): acts upstream of or within, ISO | involved in, IMP PMID:14764595; IEA; ISO
- Chrnb4 (cholinergic receptor nicotinic beta 4 subunit): acts upstream of or within, ISO
- Cnr1 (cannabinoid receptor 1): involved in, IMP PMID:19463710
- Creb1 (cAMP responsive element binding protein 1): involved in, IEP PMID:22952905
- Cyp2d1 (cytochrome P450, family 2, subfamily d, polypeptide 1): involved in, IEP PMID:18197273
- Dhfr (dihydrofolate reductase): involved in, IEP PMID:15983034
- Drd1 (dopamine receptor D1): involved in, IEP PMID:23447334
- Drd2 (dopamine receptor D2): involved in, IEP PMID:19406037
- Edn1 (endothelin 1): involved in, IEP PMID:20854829
- Esr2 (estrogen receptor 2): involved in, IEP PMID:27602328
- Fosb (FosB proto-oncogene, AP-1 transcription factor subunit): involved in, IEP PMID:17333132
- Gabbr1 (gamma-aminobutyric acid type B receptor subunit 1): involved in, IEP PMID:12435490
- Gnat3 (G protein subunit alpha transducin 3): involved in, IEP PMID:17560039
- Gpx1 (glutathione peroxidase 1): involved in, IEP PMID:18343235
- Grin2a (glutamate ionotropic receptor NMDA type subunit 2A): involved in, IEP PMID:16040357
- Grin2b (glutamate ionotropic receptor NMDA type subunit 2B): involved in, IEP PMID:16040357
- Gsr (glutathione-disulfide reductase): involved in, IEP PMID:22894698
- Gsta4 (glutathione S-transferase alpha 4): involved in, IEP PMID:9774145
- Hdac2 (histone deacetylase 2): involved in, IEP PMID:24709674
- Hmox1 (heme oxygenase 1): involved in, ISO
- Homer1 (homer scaffold protein 1): involved in, IEP PMID:15813924
- Igf1 (insulin-like growth factor 1): involved in, IEP PMID:23454400
- Igf1r (insulin-like growth factor 1 receptor): involved in, IEP PMID:22265867; IEP PMID:23454400
- Igf2 (insulin-like growth factor 2): involved in, IDA PMID:19494366; IEP PMID:19494366
- Il13 (interleukin 13): involved in, IDA PMID:18490768
- Kcnk1 (potassium two pore domain channel subfamily K member 1): involved in, IEP PMID:11478936
- Lepr (leptin receptor): involved in, IEP PMID:12576193
- Lypd1 (Ly6/Plaur domain containing 1): acts upstream of or within, ISO
- Mapk1 (mitogen activated protein kinase 1): involved in, IGI with Chrna7 (occurs in hippocampal formation) PMID:11404397; ISO
- Mmp2 (matrix metallopeptidase 2): involved in, IEP PMID:19879865; IEA
- Mmp9 (matrix metallopeptidase 9): involved in, IEP PMID:19879865; IEA
- mt-Nd4 (NADH dehydrogenase 4, mitochondrial): involved in, IEP PMID:19460297
- mt-Nd6 (NADH dehydrogenase 6, mitochondrial): involved in, IEP PMID:19460297
- Ngf (nerve growth factor): involved in, IEP PMID:19824047
- Nkx6-1 (NK6 homeobox 1): involved in, IEP PMID:18687784
- Nos1 (nitric oxide synthase 1): involved in, IEP PMID:21050840
- Nos3 (nitric oxide synthase 3): involved in, IEP PMID:29236702
- Ntrk1 (neurotrophic receptor tyrosine kinase 1): involved in, IDA PMID:20056136
- Oprd1 (opioid receptor, delta 1): involved in, IEP PMID:28509375
- Oprk1 (opioid receptor, kappa 1): involved in, IEP PMID:28509375
- Pdx1 (pancreatic and duodenal homeobox 1): involved in, IEP PMID:18687784
- Pdyn (prodynorphin): involved in, IEP PMID:27430399; IEP PMID:28509375
- Penk (proenkephalin): involved in, IEP PMID:25086310
- Pnoc (prepronociceptin): involved in, IEP PMID:27430399
- Ppp1r1b (protein phosphatase 1, regulatory (inhibitor) subunit 1B): involved in, IDA PMID:22952905
- Ppp1r9b (protein phosphatase 1, regulatory subunit 9B): involved in, IEP PMID:22959963
- Prss1 (serine protease 1): involved in, IDA PMID:2460970
- Rapgef3 (Rap guanine nucleotide exchange factor 3): involved in, IEP PMID:11478936
- Shc1 (SHC adaptor protein 1): involved in, IEP PMID:17068140
- Slc6a3 (solute carrier family 6 member 3): involved in, IEP PMID:15157990
- Slc7a11 (solute carrier family 7 member 11): involved in, IEP PMID:19103434
- Star (steroidogenic acute regulatory protein): involved in, IEP PMID:20498001
- Tacr1 (tachykinin receptor 1): involved in, IMP PMID:18037142
- Th (tyrosine hydroxylase): involved in, IEP PMID:17437548
- Vcam1 (vascular cell adhesion molecule 1): involved in, IEP PMID:22218593

Genes annotated directly: involved in, IBA (4):
- Chrna1 (cholinergic receptor nicotinic alpha 1 subunit)
- Chrna2 (cholinergic receptor nicotinic alpha 2 subunit)
- Chrna6 (cholinergic receptor nicotinic alpha 6 subunit)
- Chrnb3 (cholinergic receptor nicotinic beta 3 subunit)

Further genes annotated to more specific terms (17):
Oprl1, Serpine1, Kcnj11, B2m, Htr1a, Chrnb1, Tnf, Dbh, Rela, Npy2r, Ppara, Htr2c, Msx1, Col2a1, Grm2, Nfkb1, Bad
